GO term: lipoteichoic acid immune receptor activity
Species: Macaca mulatta
Database: Gene Ontology annotations
Description: Combining with lipoteichoic acid and transmitting the signal to initiate an innate immune response.
Identifier: GO:0070892
Parent terms: is a pattern recognition receptor activity
Aspect: molecular function
Evidence codes: IEA electronic annotation

Genes annotated directly (1):
- CD36 (CD36 molecule): enables, IEA
